# ABplppppppp

Organism: Caenorhabditis elegans
Source: Alliance of Genome Resources curated wild-type expression

embryonic cell

Genes expressed here (4):
- egl-18 (Putative transcription factor egl-18): (Nematoda Life Stage, in situ reporter) PMID:11532911
- elt-6 (Transcription factor elt-6): (Nematoda Life Stage, in situ reporter) PMID:11532911
- pal-1 (Homeobox protein pal-1): (Nematoda Life Stage, immunohistochemistry) PMID:11133155
- ten-1 (EGF-like domain-containing protein;Teneurin-1;Tox-GHH domain-containing protein): (Nematoda Life Stage, in situ reporter) PMID:15936327

Identifier: WBbt:0006271
Parent terms: is a embryonic cell
